Platelet-derived growth factor receptor alpha (PDGFRA)
Therapeutic Target Database, successful target

Gene: PDGFRA
Synonyms: RHEPDGFRA; Platelet-derived growth factor receptor 2; Platelet-derived growth factor alpha receptor; PDGFR2; PDGFR-alpha; PDGFR-2; PDGF-R-alpha; CD140a antigen; CD140a; CD140 antigen-like family member A; Alpha-type platelet-derived growth factor receptor; Alpha platelet-derived growth factor receptor
Class: Kinase
EC number: EC 2.7.10.1
Function: Depending on the context, promotes or inhibits cell proliferation and cell migration. Plays an important role in the differentiation of bone marrow-derived mesenchymal stem cells. Required for normal skeleton development and cephalic closure during embryonic development. Required for normal development of the mucosa lining the gastrointestinal tract, and for recruitment of mesenchymal cells and normal development of intestinal villi. Plays a role in cell migration and chemotaxis in wound healing. Plays a role in platelet activation, secretion of agonists from platelet granules, and in thrombin-induced platelet aggregation. Binding of its cognate ligands - homodimeric PDGFA, homodimeric PDGFB, heterodimers formed by PDGFA and PDGFB or homodimeric PDGFC -leads to the activation of several signaling cascades; the response depends on the nature of the bound ligand and is modulated by the formation of heterodimers between PDGFRA and PDGFRB. Phosphorylates PIK3R1, PLCG1, and PTPN11. Activation of PLCG1 leads to the production of the cellular signaling molecules diacylglycerol and inositol 1,4,5-trisphosphate, mobilization of cytosolic Ca(2+) and the activation of protein kinase C. Phosphorylates PIK3R1, the regulatory subunit of phosphatidylinositol 3-kinase, and thereby mediates activation of the AKT1 signaling pathway. Mediates activation of HRAS and of the MAP kinases MAPK1/ERK2 and/or MAPK3/ERK1. Promotes activation of STAT family members STAT1, STAT3 and STAT5A and/or STAT5B. Receptor signaling is down-regulated by protein phosphatases that dephosphorylate the receptor and its down-stream effectors, and by rapid internalization of the activated receptor. Tyrosine-protein kinase that acts as a cell-surface receptor for PDGFA, PDGFB and PDGFC and plays an essential role in the regulation of embryonic development, cell proliferation, survival and chemotaxis.

Drugs by highest clinical status
Approved: Olaratumab (modulator); Avapritinib (inhibitor); Ripretinib (inhibitor); Romiplostim (inhibitor)
Phase 3: CP-868596 (modulator); E-3810 (inhibitor)
Phase 2: MEDI-575; MP470 (modulator); XL-820 (inhibitor); Famitinib (inhibitor)
Patented: PMID28460551-Compound-1 (inhibitor); Pyridine derivative 20 (inhibitor); Pyridine derivative 21 (inhibitor); Pyridine derivative 22 (inhibitor); Pyridine derivative 19 (inhibitor); Pyridine derivative 18 (inhibitor)
Discontinued in Phase 2: SRI-62-834 (inhibitor)
Discontinued in Phase 1: CEP-2563 (inhibitor)
Terminated: RG-13022 (inhibitor); AG1295 (inhibitor)
Investigative: D-65476 (inhibitor); 6,7-Dimethoxy-3-(2-methoxy-phenyl)-quinoline (inhibitor); 5-Fluoro-3-thiophen-3-yl-quinoline (inhibitor); 3-Cyclopentyl-6,7-dimethoxy-quinoline (inhibitor); 6,7-Dimethoxy-3-pyridin-3-yl-quinoline (inhibitor); 1-Phenyl-1H-benzoimidazol-5-ol (inhibitor); 1-Phenyl-1H-benzoimidazole (inhibitor); 4-Benzoimidazol-1-yl-phenylamine (inhibitor); 5-(6,7-Dimethoxy-quinolin-3-yl)-1H-pyridin-2-one (inhibitor); Benzyl-(6,7-dimethoxy-quinolin-3-yl)-amine (inhibitor); 7-Methoxy-3-pyridin-4-yl-quinoline (inhibitor); 5-Methoxy-1-phenyl-1H-benzoimidazole (inhibitor); 4-(6,7-Dimethoxy-quinolin-3-yl)-benzoic acid (inhibitor); 6-Methoxy-3-pyridin-4-yl-quinoline (inhibitor); 3-Thiophen-3-yl-quinoline (inhibitor); 7-Fluoro-3-thiophen-3-yl-quinoline (inhibitor); 6,7-Dimethoxy-3-((E)-styryl)-quinoline (inhibitor); 3-(1H-Indol-3-yl)-6,7-dimethoxy-quinoline (inhibitor); 3-Benzyloxy-6,7-dimethoxy-quinoline (inhibitor); 6,7-Dimethoxy-3-(3-methoxy-phenyl)-quinoline (inhibitor); 3-((E)-Styryl)-quinoline (inhibitor); 5,7-Dimethyl-3-thiophen-3-yl-quinoline (inhibitor); 6,7-Dimethoxy-3-(4-nitro-phenyl)-quinoline (inhibitor); 3-Cyclohexylethynyl-6,7-dimethoxy-quinoline (inhibitor); 3-(3,4-Dimethoxy-phenyl)-6,7-dimethoxy-quinoline (inhibitor); 7-Thiophen-3-yl-[1,3]dioxolo[4,5-g]quinoline (inhibitor); 3-(3-Fluoro-phenyl)-6,7-dimethoxy-quinoline (inhibitor); 3-(3,4-Difluoro-phenyl)-6,7-dimethoxy-quinoline (inhibitor); 6,7-Dimethoxy-3-p-tolyl-quinoline (inhibitor); 6,7-Dichloro-3-thiophen-3-yl-quinoline (inhibitor); RPR-108514A (inhibitor); 6,7-Dimethoxy-3-(4-methoxy-phenyl)-quinoline (inhibitor); 6,7-Dimethoxy-3-thiophen-2-yl-quinoline (inhibitor); 6,7-Dimethoxy-3-phenyl-quinoline (inhibitor); 3-(1H-Indol-3-yl)-quinoline (inhibitor); 4-(6,7-Dimethoxy-quinolin-3-yl)-phenol (inhibitor); 3-Pyridin-4-yl-quinolin-7-ol (inhibitor); 3-(4-Fluoro-phenyl)-6,7-dimethoxy-quinoline (inhibitor); 3-Pyridin-3-yl-quinoline-6,7-diol (inhibitor); 4-(5-Methoxy-benzoimidazol-1-yl)-phenylamine (inhibitor); 3-(2-Cyclohexyl-ethyl)-6,7-dimethoxy-quinoline (inhibitor); 3-Pyridin-4-yl-quinoline-5,7-diol (inhibitor); 3-Cyclopent-1-enyl-6,7-dimethoxy-quinoline (inhibitor); 3-(3,4-Dichloro-phenyl)-6,7-dimethoxy-quinoline (inhibitor); 5,7-Dimethoxy-3-pyridin-4-yl-quinoline (inhibitor); 3-Pyridin-4-yl-quinoline (inhibitor); 6,7-Difluoro-3-thiophen-3-yl-quinoline (inhibitor); 5,7-Dimethoxy-3-thiophen-3-yl-quinoline (inhibitor); 5,6,7-Trimethoxy-3-pyridin-4-yl-quinoline (inhibitor); 6,7-Dimethoxy-3-pyridin-4-yl-quinoline (inhibitor); 7-Methoxy-3-thiophen-3-yl-quinoline (inhibitor); 6-Methoxy-3-thiophen-3-yl-quinoline (inhibitor); RPR-101511 (inhibitor); 6,7-Dimethoxy-3-phenylethynyl-quinoline (inhibitor); 4-(3,4-Dimethoxy-phenoxy)-6,7-dimethoxy-quinoline (inhibitor); 7-Chloro-3-pyridin-4-yl-quinoline (inhibitor); 5,11-Dimethyl-6H-pyrido[4,3-b]carbazol-9-ol (inhibitor); CP-673451 (inhibitor); (1H-indol-2-yl)(5-methoxy-1H-indol-2-yl)methanone (inhibitor); (1H-indol-2-yl)(6-methoxy-1H-indol-2-yl)methanone (inhibitor)
Investigative: (1H-indol-2-yl)(5-phenoxy-1H-indol-2-yl)methanone (inhibitor); Di(1H-indol-2-yl)methanone (inhibitor); (5-fluoro-1H-indol-2-yl)-(1H-indol-2-yl)methanone (inhibitor); (5-hydroxy-1H-indol-2-yl)(1H-indol-2-yl)methanone (inhibitor); SU-11652 (inhibitor); Bis-(5-hydroxy-1H-indol-2-yl)-methanone (inhibitor); PD-0179483 (inhibitor); PD-0173952 (inhibitor); PD-0173958 (inhibitor); PD-0173955 (inhibitor); JNJ-10198409 (inhibitor); PMID21561767C8h (inhibitor); HKI-9924129 (inhibitor); PD-0173956 (inhibitor); PD-0166326 (inhibitor); PP121 (inhibitor); PMID22765894C8h (inhibitor); Ro-4396686 (inhibitor); BMS-536924 (inhibitor)
